Slc23 family of ascorbic acid transporters (SLC23)
Drosophila melanogaster, FlyBase gene groups

Identifier: FBgg0001659
Parent terms: subgroup of Transmembrane carrier proteins (SLC)

Members (1):
- CG6293 (uncharacterized protein)
